Organism: Caenorhabditis elegans
Source: WormEnrichr library Coexpression Predicted GO Biological Process 2018
Set type: genes predicted for the term from their co-expression with genes already linked to it

Genes (199):
aagr-1, aagr-2, aat-4, abhd-3.2, abt-4, AC3.5, acaa-2, acl-7, acox-1.1, acox-1.2, acox-1.4, acox-1.6, acox-3, acs-1, act-5, adt-2, ahcy-1, alp-1, amt-4, apy-1, asb-2, asg-2, asp-2, asp-3, asp-5,
atad-3, B0303.11, B0395.3, bar-1, bas-1, bcat-1, bckd-1B, bli-3, C01B10.3, C05C8.7, C14H10.3, C18B2.5, C26B9.5, C31H5.6, C38H2.2, C45E5.1, catp-5, catp-7, cept-1, cnnm-2, col-128, cpna-1, cpr-5, cpt-2, cpt-5,
cpz-1, cpz-2, csq-1, ctl-2, ctsa-1.1, ctsa-2, ctsa-3.1, cyc-1, cyp-35A2, daf-22, daf-9, dhcr-24, dhs-28, dpy-13, dpy-4, dpy-5, dpy-8, dpyd-1, ech-4, ech-5, eelo-2, elo-1, elo-2, elo-3, elo-5,
elo-6, erm-1, etfa-1, F09E5.3, F32H5.1, F35C8.5, F56F10.1, fbl-1, fce-1, fozi-1, fshr-1, fut-8, gas-1, gba-1, gcp-2.1, gly-5, gob-1, gon-1, got-1.2, gpd-2, grd-5, gsnl-1, gta-1, gtl-1, haao-1,
hacl-1, haf-4, haf-9, him-4, hpd-1, hphd-1, hyl-2, inx-16, itr-1, K02F3.2, K12H4.7, kat-1, kcc-1, klf-1, kynu-1, ldp-1, let-754, lev-11, lon-3, lonp-2, ltah-1.2, mans-2, maoc-1, mdh-1, mlc-1,
mppa-1, mrp-3, mxl-3, nas-37, nduf-9, nekl-3, nep-2, nhr-80, nhx-2, nhx-8, nhx-9, nkb-3, nspg-6, nuo-5, oatr-1, pbo-4, pcp-1, pcp-2, pcp-3, pcp-4, pept-1, pgp-3, pmt-1, pmt-2, prdh-1,
prx-11, prx-13, ptr-1, ptr-18, R07E3.1, R09F10.1, R102.4, rhr-1, rol-6, rpl-6, rpsa-1, sdha-1, slc-36.2, sma-5, smp-2, spl-1, sptl-1, sqt-1, sqt-2, srdh-1, srf-3, strt-10, T04B8.5, T16G12.1, tdo-2,
tmem-135, tnt-2, tpi-1, trak-1, tufm-1, unc-27, unc-52, unc-54, vha-12, vha-16, vha-20, vha-4, vha-5, vha-6, Y16B4A.2, Y32F6A.4, Y32F6B.1, Y38F2AR.12, Y47G6A.19, Y7A5A.1, ZC434.9, zip-3, zipt-13, zipt-2.1

Gene list: ascaroside biosynthetic process (GO:1904070)
